Relations of Homo sapiens NFAM1 in curated interaction databases, through Pathway Commons

NFAM1 interacts with A2ML1 (BioGRID) [PMID 33961781]; APOD (BioGRID) [PMID 33961781]; BCL11A (IntAct/BioGRID) [PMID 32296183]; HSPA14 (IntAct/BioGRID) [PMID 26186194, 28514442, 33961781]; LCN2 (BioGRID) [PMID 33961781]; MAL2 (IntAct/BioGRID) [PMID 32296183]; SDR9C7 (BioGRID) [PMID 33961781]; SERPINA3 (BioGRID) [PMID 33961781]; SYK (HPRD) [PMID 15143214]; TCF4 (IntAct/BioGRID) [PMID 32296183]; TGM1 (BioGRID) [PMID 33961781]; ZAP70 (HPRD) [PMID 15143214].